Global developmental delay-facial dysmorphism-brachydactyly syndrome
Homo sapiens, Orphanet rare diseases and associated genes

Identifier: ORPHA:716109
Parent terms: is a Multiple congenital anomalies/dysmorphic syndrome-intellectual disability; is a Genetic multiple congenital anomalies/dysmorphic syndrome-intellectual disability

Associated genes (1):
- DDB1 (damage specific DNA binding protein 1): disease-causing germline mutation(s), PMID:33743206
